# Phf20 (PHD finger protein 20)

Organism: Mus musculus
Source: RegNetwork

Targets (6):
- Wdr5 (WD repeat domain 5)
- Kdm6b (KDM1 lysine (K)-specific demethylase 6B)
- Rbbp5 (retinoblastoma binding protein 5, histone lysine methyltransferase complex subunit)
- Ubc (ubiquitin C)
- Trim26 (tripartite motif-containing 26)
- Kat8 (K(lysine) acetyltransferase 8)
